Set: optic nerve morphogenesis
Species: Homo sapiens
Database: Harmonizome dataset GO Biological Process Annotations 2025
Description: The process in which the anatomical structure of the optic nerve is generated and organized. The sensory optic nerve originates from the bipolar cells of the retina and conducts visual information to the brainstem. The optic nerve exits the back of the eye in the orbit, enters the optic canal, and enters the central nervous system at the optic chiasm (crossing) where the nerve fibers become the optic tract just prior to entering the hindbrain. (Gene Ontology, GO_0021631)
Link: http://amigo.geneontology.org/amigo/term/GO:0021631
Set type: biological process
Association: gene-biological process associations from curated gene annotations
Measurement: association by literature curation

Genes (2):
PAX2, CHRNB2
